# negative regulation of immune response

Organism: Homo sapiens
Source: Harmonizome dataset GO Biological Process Annotations 2025
Set type: biological process
Association: gene-biological process associations from curated gene annotations
Measurement: association by literature curation

Any process that stops, prevents, or reduces the frequency, rate or extent of the immune response, the immunological reaction of an organism to an immunogenic stimulus. (Gene Ontology, GO_0050777)

Genes (71):
- ACOD1 (aconitate decarboxylase 1)
- ALOX15 (arachidonate 15-lipoxygenase)
- AMBP (alpha-1-microglobulin/bikunin precursor)
- ATG12 (autophagy related 12)
- ATG5 (autophagy related 5)
- AURKB (aurora kinase B)
- BANF1 (barrier to autointegration nuclear assembly factor 1)
- C9orf72 (C9orf72-SMCR8 complex subunit)
- CACTIN (cactin, spliceosome C complex subunit)
- CCR2 (C-C motif chemokine receptor 2)
- CD300A (CD300a molecule)
- CEP63 (centrosomal protein 63)
- CLEC12A (C-type lectin domain family 12 member A)
- COL3A1 (collagen type III alpha 1 chain)
- CR1 (complement C3b/C4b receptor 1 (Knops blood group))
- DDX39A (DExD-box helicase 39A)
- DHX58 (DExH-box helicase 58)
- DTX4 (deltex E3 ubiquitin ligase 4)
- ENPP3 (ectonucleotide pyrophosphatase/phosphodiesterase 3)
- FCGR2B (Fc gamma receptor IIb)
- FER (FER tyrosine kinase)
- FGR (FGR proto-oncogene, Src family tyrosine kinase)
- FOXP3 (forkhead box P3)
- FURIN (furin, paired basic amino acid cleaving enzyme)
- FYN (FYN proto-oncogene, Src family tyrosine kinase)
- GNAS (GNAS complex locus)
- HAVCR2 (hepatitis A virus cellular receptor 2)
- HCK (HCK proto-oncogene, Src family tyrosine kinase)
- HLA-DRB1 (major histocompatibility complex, class II, DR beta 1)
- HLA-G (major histocompatibility complex, class I, G)
- IFI16 (interferon gamma inducible protein 16)
- IFNL1 (interferon lambda 1)
- IL27RA (interleukin 27 receptor subunit alpha)
- IRAK3 (interleukin 1 receptor associated kinase 3)
- LGALS3 (galectin 3)
- LILRB1 (leukocyte immunoglobulin like receptor B1)
- LONP1 (lon peptidase 1, mitochondrial)
- LYAR (Ly1 antibody reactive)
- LYN (LYN proto-oncogene, Src family tyrosine kinase)
- MAPK14 (mitogen-activated protein kinase 14)
- MKRN2 (makorin ring finger protein 2)
- MUL1 (mitochondrial E3 ubiquitin protein ligase 1)
- NLRC3 (NLR family CARD domain containing 3)
- NLRP4 (NLR family pyrin domain containing 4)
- NMI (N-myc and STAT interactor)
- PARP1 (poly(ADP-ribose) polymerase 1)
- PDCD1 (programmed cell death 1)
- PLCG1 (phospholipase C gamma 1)
- PLK2 (polo like kinase 2)
- PTPN6 (protein tyrosine phosphatase non-receptor type 6)
- RC3H1 (ring finger and CCCH-type domains 1)
- REXO2 (RNA exonuclease 2)
- RHBDF2 (rhomboid 5 homolog 2)
- SAMSN1 (SAM domain, SH3 domain and nuclear localization signals 1)
- SMCR8 (SMCR8-C9orf72 complex subunit)
- SPI1 (Spi-1 proto-oncogene)
- SPINK5 (serine peptidase inhibitor Kazal type 5)
- SRC (SRC proto-oncogene, non-receptor tyrosine kinase)
- SYK (spleen associated tyrosine kinase)
- TNFAIP3 (TNF alpha induced protein 3)
- TRAFD1 (TRAF-type zinc finger domain containing 1)
- TREM2 (triggering receptor expressed on myeloid cells 2)
- TREX1 (three prime repair exonuclease 1)
- TRIM21 (tripartite motif containing 21)
- TRIM27 (tripartite motif containing 27)
- TYRO3 (TYRO3 protein tyrosine kinase)
- USP38 (ubiquitin specific peptidase 38)
- WDR41 (WD repeat domain 41)
- YES1 (YES proto-oncogene 1, Src family tyrosine kinase)
- YWHAZ (tyrosine 3-monooxygenase/tryptophan 5-monooxygenase activation protein zeta)
- ZDHHC18 (zDHHC palmitoyltransferase 18)

Link: http://amigo.geneontology.org/amigo/term/GO:0050777
